Organism: Mus musculus
Source: MSigDB 2026.2.Mm, GO molecular function

Members (26):
Desi2, Acot8, Mblac2, Acot1, Acot7, Hnf4a, Them5, Ppt1, Acaa2, Abcd3, Baat, Acot13, Hadha, Acot5, Olah, Pla2g6, Abcd1, Acot2, Them4, Desi1, Acot11, Cln5, Acot3, Acot6, Acot9,
Ppt2

Set: GOMF_LONG_CHAIN_FATTY_ACYL_COA_HYDROLASE_ACTIVITY
long-chain fatty acyl-CoA hydrolase activity
Exact source: GO:0052816
